Phenotype: failure of neuromuscular synapse postsynaptic differentiation
Species: Mus musculus
Database: Mouse Genome Informatics, Mammalian Phenotype annotations of single-gene genotypes
Description: inability of an effector cell to form a differentiated postsynaptic membrane in response to innervation at the neuromuscular synapse
Identifier: MP:0001055
Synonyms: failure of neuromuscular synapse post-synaptic differentiation
Parent terms: is a abnormal neuromuscular synapse morphology

Genes whose perturbation gives this phenotype (5):
- Lamb2 (laminin, beta 2): Lamb2<tm1Jrs>/Lamb2<tm1Jrs> PMID:7885444
- Lrp4 (low density lipoprotein receptor-related protein 4): Lrp4<mitt>/Lrp4<mitt> PMID:17119023; Lrp4<mte>/Lrp4<mte> PMID:17119023; Lrp4<tm2Her>/Lrp4<tm2Her> PMID:23986861
- Musk (muscle, skeletal, receptor tyrosine kinase): Musk<tm1Gdy>/Musk<tm1Gdy> PMID:8653786
- Rapsn (receptor-associated protein of the synapse): Rapsn<tm1Jrs>/Rapsn<tm1Jrs> PMID:7675108
- Utp14b (UTP14B small subunit processome component): Utp14b<jsd>/Utp14b<jsd> PMID:3401545
